MARS1 (Homo sapiens): relations recorded in MSigDB transcription factor motif sets

MARS1 has its expression controlled by CEBPG; FOXM1; STAT1.